Organism: Danio rerio
Source: Gene Ontology annotations
Aspect: biological process
Evidence codes: IBA biological aspect of ancestor; IDA direct assay; IEA electronic annotation; IMP mutant phenotype; ISS sequence or structural similarity

Genes annotated directly (4):
- ube2ib (ubiquitin-conjugating enzyme E2Ib): acts upstream of or within, IDA PMID:17035631; IMP PMID:17035631 | involved in, IBA; IEA
- sae1 (SUMO1 activating enzyme subunit 1): acts upstream of or within, IMP PMID:23132242 | involved in, ISS; IBA; IEA
- uba2 (ubiquitin-like modifier activating enzyme 2): involved in, IEA; ISS; IBA
- pias1a (protein inhibitor of activated STAT, 1a): involved in, IEA

Genes annotated directly: involved in, IBA; IEA (4):
pias2, pias4a, pias4b, ube2ia

Genes annotated directly: involved in, IBA (6):
- sumo1 (small ubiquitin like modifier 1)
- sumo2b (small ubiquitin like modifier 2b)
- sumo3b (small ubiquitin like modifier 3b)
- sumo2a (small ubiquitin like modifier 2a)
- zmiz2 (zinc finger, MIZ-type containing 2)
- sumo3a (small ubiquitin like modifier 3a)

GO term: protein sumoylation
The process in which a SUMO protein (small ubiquitin-related modifier) is conjugated to a target protein via an isopeptide bond between the carboxy-terminus of SUMO with an epsilon-amino group of a lysine residue of the target protein.
Identifier: GO:0016925
Synonyms: protein sumolation; small ubiquitin-related protein 1 conjugation; SUMO-protein conjugation; sumoylation
Parent terms: is a peptidyl-lysine modification; is a protein modification by small protein conjugation
